# positive regulation of macrophage fusion

Organism: Gallus gallus
Source: Gene Ontology annotations
Aspect: biological process
Evidence codes: IEA electronic annotation

Any process that activates or increases the frequency, rate or extent of macrophage fusion.

Genes annotated directly (2):
- ADAM9 (ADAM metallopeptidase domain 9): involved in, IEA
- DCSTAMP (dendrocyte expressed seven transmembrane protein): involved in, IEA

Identifier: GO:0034241
Parent terms: is a regulation of macrophage fusion; is a positive regulation of syncytium formation by plasma membrane fusion
Regulates: positively regulates macrophage fusion
